Relations of Homo sapiens ACSS2 in MSigDB transcription factor motif sets, through Pathway Commons

ACSS2 has its expression controlled by IRF1.